# Abortion, Habitual

Organism: Homo sapiens
Source: Harmonizome dataset DisGeNET Gene-Disease Associations
Set type: disease
Association: gene-disease associations curated from genetic association studies
Measurement: genetic association by data aggregation from genome-wide association and other genetic association studies

Genes (7):
- MTHFR (methylenetetrahydrofolate reductase)
- HLA-G (major histocompatibility complex, class I, G)
- CREB5 (cAMP responsive element binding protein 5)
- F5 (coagulation factor V)
- SYCP3 (synaptonemal complex protein 3)
- F2 (coagulation factor II, thrombin)
- VEGFA (vascular endothelial growth factor A)

Link: https://www.disgenet.org/browser/0/1/0/C0000809
